GO term: positive regulation of transcription by RNA polymerase II (part 2 of 2)
Species: Rattus norvegicus
Database: Gene Ontology annotations
Description: Any process that activates or increases the frequency, rate or extent of transcription from an RNA polymerase II promoter.
Identifier: GO:0045944
Synonyms: activation of transcription from RNA polymerase II promoter; positive regulation of transcription from Pol II promoter; positive regulation of transcription from RNA polymerase II promoter; stimulation of transcription from RNA polymerase II promoter; up regulation of transcription from RNA polymerase II promoter; up-regulation of transcription from RNA polymerase II promoter
Parent terms: is a regulation of transcription by RNA polymerase II; is a positive regulation of DNA-templated transcription
Regulates: positively regulates transcription by RNA polymerase II
Child terms with annotated genes: carbon catabolite activation of transcription from RNA polymerase II promoter (5); positive regulation of transcription of Notch receptor target (6); positive regulation of transcription elongation by RNA polymerase II (30); positive regulation of transcription initiation by RNA polymerase II (50); positive regulation of snRNA transcription by RNA polymerase II (3)
Aspect: biological process
Evidence codes: IBA biological aspect of ancestor; IC inferred by curator; IDA direct assay; IEA electronic annotation; IGI genetic interaction; IMP mutant phenotype; ISO sequence orthology; ISS sequence or structural similarity; TAS traceable author statement

Genes annotated directly, continued:
- Tfap2c: acts upstream of or within, ISO | involved in, IBA; IEA; ISO
- Tfap2e: acts upstream of or within, ISO | involved in, IBA; IEA
- Tfec (transcription factor EC): involved in, IDA PMID:8336698; IEA; ISO
- Tgfb1 (transforming growth factor, beta 1): acts upstream of or within, ISO | involved in, ISS; IEA; ISO
- Thra: acts upstream of or within, ISO | involved in, IDA PMID:12039959; IBA; ISO
- Tnf: acts upstream of or within, ISO | involved in, IDA (part of tumor necrosis factor-mediated signaling pathway; occurs in aortic smooth muscle cell) PMID:12729461; IDA (occurs in aortic smooth muscle cell; has input Cx3cl1; occurs in aortic smooth muscle cell; has input Cx3cr1) PMID:12729461; IDA (occurs in brain pericyte; has input Nos2) PMID:29702085; IMP PMID:9834372; 2 more
- Tox2: involved in, IDA PMID:14764631; ISO
- Tp53: acts upstream of or within, ISO | involved in, IDA PMID:11278372; IBA; ISO
- Tp63: acts upstream of or within, ISO | involved in, ISS; IBA; IEA; ISO
- Tsc22d1: acts upstream of, ISO | involved in, IDA (has input NCBI_Gene:4880) PMID:9022669
- Usf1: involved in, IDA PMID:15557322; IMP PMID:17408383; ISO
- Usf2: involved in, IMP PMID:17408383; ISS (part of glucose mediated signaling pathway; has input Fasn); IEA; ISO
- Vegfa: involved in, IDA PMID:12881220; ISO
- Wt1 (WT1 transcription factor): acts upstream of or within, ISO | involved in, IMP PMID:11071895; ISO
- Ybx1: involved in, IMP PMID:15615704; ISO
- Yy1 (YY1 transcription factor): involved in, IMP PMID:16539685
- Zbtb38: involved in, IDA PMID:15713629
- Zeb1: acts upstream of or within, ISO | involved in, IMP PMID:16824956
- Zfp143: involved in, IMP PMID:21352097; ISO
- Zfp292: involved in, IDA PMID:8370519
- Zfp384: involved in, IDA PMID:10669742; IDA (has input NCBI_Gene:4312) PMID:10669742
- Zfpm2: acts upstream of or within, ISO | involved in, IBA; IEA; ISO

Genes annotated directly: acts upstream of or within, ISO | involved in, ISO (91):
Nfib, Il4, Akt1, Otx2, Stat4, Mecom, Tlr4, Pou4f1, Fgfr2, Pax9, Nfix, Clock, Hoxa13, Ppp3ca, Etv4, Zic3, Dlx5, Foxp3, Sox15, Tal1, Lpin1, Tlr2, Gsk3b, Atf6, Hjv,
Twist1, Hsf1, Pbx1, Gabpa, Stat1, Hmgb2l1, Bmal1, Pax2, Lhx2, Hipk2, Pou5f1, Nfya, Pitx1, Ifng, Smad5, Stat5a, Six3, Ets1, Arid3a, Foxd1, Esrra, Tbx19, Ebf2, Med25, Rfx4,
Igf1, Wnt1, Fzd5, Nfia, Grhl3, Lef1, Hmgb2, Fubp3, Nfic, Mesp2, Lmx1b, Nobox, Elf3, Dot1l, Hoxa1, Lif, Osr2, Fosl2, Pax5, Wnt2, Nanog, Kdm6b, Plagl1, Hoxa5, Lhx3,
Lmo2, Hoxd10, Bsx, Alx4, Scx, Pou2f1, Asz1, Hoxa7, Sox2, Hmgb2l2, Tfdp1, Tbx1, Pbx2, Foxc1, Hmgb1, Foxf2

Genes annotated directly: acts upstream of or within, ISO (189):
Ash2l, Pax7, Bmp7, Setd3, Htatip2, Cdiptos, Arid3c, Aamdc, Tcea1, Pias2, Ndn, Yes1, Cdk5rap3, Adrb2, Gabpb1, Ckap2, Nipbl, Sra1, Mecp2, Slc11a1, Hoxa2, Cdon, Tcf7l1, Top2a, Chd7,
Il1a, Senp2, Dcn, Ptf1a, Pck1, Foxp1, Spag8, Zbtb7c, Il22, Il23a, Phip, Cd28, Tgfb3, Cenpk, Vgll2, Smyd3, Tnfsf8, Slc38a3, Hsf2, Foxl2, Zcchc12, Hamp, Med14, Slc30a9, Prop1,
Ikzf2, Bmp3, Wwp2, Fgf10, Rora, Pax3, Ift74, Tsc2, Sumo2, Gpbp1, Cys1, Mir103a2, Myf5, Il25, Ablim3, Zc4h2, Eif4a3, Cnot7, Kpna6, Bcl3, Nos1, Mir103a1, Nucleolin, Tead2, Atxn7,
Flt3lg, Nkx2-3, Mcf2l, Notch3, Sall4, Id4, Med6, Hes3, Peg3, Carm1, Eya1, Hsph1, Vsx2, Il17f, Supt20h, Med10, Hoxb9, Arid4b, Prdm9, Ski, Rb1, Six4, Cela1, Kdm3a, Klf13,
Zfp462, Shox2, Hmgn3, Pth, Hnrnpk, Cbfb, Prdm5, Ntf3, Ikzf1, Ablim2, Sgsm1, Ikzf4, Bag1, Maz, Armcx3, Il2, Evx1, Ptbp1, Ube3a, Med17, Mamstr, Raf1, Mta2, Zbtb7b, Epc1,
Pus1, Zfp148, Ash1l, Pcbp2, Crem, Grin1, Arid5a, Hoxd9, Smarcc1, Cask, Pcgf5, Med21, Mir143, Tlx1, Auts2, En1, Cripto, Lum, Ccpg1, Hoxc13, Nkx2-2, Neurog2, Nog, Ddx41, Wnt10b,
Osm, Sox5, Tbr1, Barhl2, Ctbp2, Barhl1, Gbx2, Klf12, Cavin4, Igf2, Ttc5, Spdef, Atxn1, Fgf4, Prpf6, Hemgn, Agap2, Sox6, Il11, Sox10, Helt, Pygo1, Tbx6, Creb5, Six2,
Jak3, Arid4a, Ablim1, Msx1, Sertad1, Bcl11b, Rad54l2, Plac8, Hes5, En2, Hsf4, Slc40a1, Ces1d, Senp1

Genes annotated directly: involved in, ISO (255):
Brca1, Prdm2, Tfr2, Mapkapk5, Strn3, Foxj3, Hdac4, Mospd1, Zfp24, Ventx, Zfx, Daxx, Rbmx, Ebf1, Xcl1, Pvt1, Rfx5, Nampt, Etv5, Prkdc, Dux4, Leo1, Ctcf, Pla2g1b, Ebf3,
Hoxc4, Bcas3, Hnrnpd, Eng, Elf5, Neurod6, Dvl3, Coq7, Nfkbia, Nlrc5, Skap1, Bex2, Caprin2, Myt1, Ptprn, Eif5a, Mkx, Foxr1, Acvr1, Traf6, Hoxd3, Crlf3, Maff, Cited1, Tcerg1,
Rfx2, Hras, Iqce, Uhrf1, Wnt5a, Arid3b, Sall2, Bmpr1b, Grhl2, Cited2, Safb, Rgcc, Zscan21, Zfp410, Rtraf, Smarca1, Tp73, Elk4, Mettl23, Chchd2, Klf1, Zfp719, Epcam, Nr6a1, Supt4h1,
Ccnt1, Tmprss6, Hltf, Sfpq, Jag1, Hinfp, Sp100, Chchd2l2, Wwox, Irf2, Ago2, Cdk13, Sirt1, Atm, Atf5, Prdm4, Atoh7, Pagr1, Klf10, Mafg, Zfp42, Trerf1, Lmo7, Carf, Sox21,
E2f8, Zbed4, Npnt, Tox4, Sox12, Mycn, Spib, Kdm4c, Cdc5l, Litaf, Cdc73, Foxk2, Mybl2, Pin1, Dicer1, Taf1, Helz2, Muc1, Smarcb1, Il18, Chchd2l3, Serpinf2, Tnks, Hoxa9, Prdm15,
Zbtb49, Rprd1b, Sohlh2, Sox1, Cxcr3, Tlr3, Zfp593, Ier5, Psip1, Mga, Apex1, Grem1, Tox3, Wbp2, Acvrl1, Brd4, Egr3, Rps6ka1, Rrp1b, Zbtb18, Itgb1bp1, Klf15, Cebpg, Hdac1, Zfp263,
Hsf3, Mapk15, Cdk8, Hoxb4, Tfdp2, Pfkm, Gsk3a, Pten, Rps6ka3, Irf7, Il33, Nfyb, Eif2ak3, Fbln5, Tnip1, Rorb, Fstl3, Creb3l2, Pkm, Zic2, Ubp1, Mapk3, Creb3l3, Tp53bp1, Mybl1,
Tet2, Mavs, Mmp12, Rhoq, Ifnb1, Itga6, E2f3, Zbtb35, Hdac2, Zic1, Psmc3, Cd81, S100a10, Etv1, Brd3, Cdkn2a, Pomc, Yy2, Zfhx3, Snw1, Hnf4g, Bmp5, Hhex, Camk1, Hey1,
Mapk7, Ube2e1, Ogg1, Stat2, Obox2l2, Bach1, Egfr, Rela, Ccn1, Klf9, Otx1, Eaf2, Setsip, Anxa2, Hmga1, Notch2, Osr1, Prdm10, Zfp523, Ppp3cb, St18, Hyal2, Gtf2f2, Dll1, Pid1,
Macc1, Mzf1, Eef1d, Prrx2, Cdh13, Itga8, Acvr2a, Ddx3x, Mlxipl, Gtf2a1, Rnf40, Pgr, Set, Rbm14, Egln1, Gtf2i, Actn4, Nrf1, Pou2f2, Zfp219, Phf8, Nkx3-1, Csrnp3, H2az1, Notch4,
Rbpj, Spz1, Zfp746, Plpp3, Nucks1

Genes annotated directly: involved in, IEA; ISO (214):
Hexb Zfp639 Nfkb2 Arx Rel Cdx2 Hoxb7 Pkd1 Slc9a1 Ino80 Meox2 Hey2 Tcf15 Nfkbiz Phox2b Vezf1 Foxn4 Bptf Tbx20 Fli1 Dmrt1 Atmin Wnt7a Gata5 Grhl1
Etv6 Pou4f3 Chuk E2f7 Cebpz Ucn Six5 Tlx2 Elf1 Pink1 Gmnc Tbx3 Tbk1 Erg Rit2 Arf4 Elk3 Bmpr2 Lrp5 Mbtps2 Zfp609 Sox30 Efcab7 Nck2 Apbb2
Foxd2 Onecut3 Myd88 Dvl1 Fadd Irf6 Ripk1 Casz1 Atf6b Ebf4 Tox Smarca2 Zfp91 Ctr9 Cdx4 Xrcc6 Rreb1 Tbx21 Setx Camta1 Tbl1x Mesp1 Srcap Stra8 Ikzf3
Sp3 Ddrgk1 Crebzf Ccdc62 Igbp1 Figla Fzd4 Txk Maml2 Hes6 Akna Bmp6 Rgma Ddx17 Med13l Meis1 Bmal2 Cebpe Hoxc10 Hcls1 Pbx3 Prkd1 Sohlh1 Irf5 Csf3
Rps6ka5 Mydgf Taf12 Ehf Ier2 Paf1 Rfxap Bcl2l12 Elf4 Tfeb Akirin1 Rbpjl Hdac5 Irf9 Sp7 Foxo4 Ctcfl1 Glis1 Mc1r Ruvbl2 Rig1 F2rl1 Hoxb3 Tmf1 Hoxd8
Tlr9 Dmtf1 Zbtb17 Maml3 Irf8 Zfp395 Nkx6-3 Nr2f2 Il13 Ndp Lrp6 Cd40 Dab2 Fhod1 Tbx2 Rnf20 Nhlh2 Il5 Thap3 Rfx7 Cops5 Creb3 Hoxc11 Nck1 Dmrt2
Rfx6 Hivep1 Hoxb2 Gli3 Csrnp2 Nufip1 Nlrp3 Glmp Irf3 Ccl3 Nkrf Ncoa7 Ecd Spi1 Mlx Foxj2 Hoxa10 Utf1 Nkx2-6 Npat Zfp711 Nkx2-8 Rnasel Lmx1a Triap1
Sfrp2 Hax1 Lhx4 Tfcp2 Pkp1 Klf7 Rax Irx3 Was Fosb Ywhab Taf7 Prkd2 Tlr7 Mllt10 Plag1 Atf7 E2f2 Zfp212 Csrnp1 Batf Nhlh1 Heyl Dvl2 Pitx3
Mixl1 Gps2 Dlx3 Mlxip Foxn1 Rps6ka4 Tbl1xr1 Crebrf Ascl5 Tnip2 Nfyc Akap8l Zmiz2 Rfx3

Genes annotated directly: involved in, ISS; ISO (36):
Actr2, Actr3, Ahi1, Ahr, Arhgef2, Cdk12, Cdk7, Cdk9, Chd6, Chd8, Chp2, Dab2ip, Dlx1, Ell3, Esrrg, Foxd3, Galr3, Gdnf, Gper1, Hdac3, Ikbkg, Jmjd6, Kat7, Nme2, Ogt,
Pelp1, Per1, Pf4, Pik3r2, Plscr1, Ppp1r12a, Purb, Rbmxl1, Sirt2, Spx, Wasl

Genes annotated directly: acts upstream of or within, ISO | involved in, ISS; ISO (21):
Arnt, Atrx, Cdx1, Dlx2, Egr2, Esrrb, Fgf1, Foxc2, Foxj1, Foxm1, Mitf, Nkx2-5, Pik3r1, Pou3f2, Runx2, Smad1, Stat5b, Tbx5, Tcf3, Tnfrsf1a, Xbp1

Genes annotated directly: involved in, IEA (40):
Prdm16, Rps3l1, Zfp933, Zfp53, Repin1, Zfp628, E2f5, Nr2e1, Fn3krp, Meis3, Ovol2, Myf6, Zfp160, Zscan2, Rhoxf9, Znf768, Prox2, Prdm12, Plagl2, Nkx2-4, Tfcp2l1, Msgn1, Rhoxf8, Rps3, Zfp771,
Rhoxf9l1, Irx6, Zbtb16, Tfap4, Fezf2, Rhoxf5, Zfp956, Zfp534l1, Thap11, Zfp2, Gcm2, Zfp580, Zfat, Zfp341, Gfi1b

Genes annotated directly: involved in, IBA; ISO (15):
Asxl1, Ccnc, Junb, Jup, Lpin2, Max, Mysm1, Neurod2, Nr2c2, Nrip1, Sox4, Tet1, Vdr, Zbed3, Zglp1

Genes annotated directly: acts upstream of or within, ISO | involved in, IEA; ISO (67):
- Ago1 (argonaute RISC component 1)
- App (amyloid beta precursor protein)
- Barx2 (BARX homeobox 2)
- Bcl9l (BCL9 like)
- Bmpr1a (bone morphogenetic protein receptor type 1A)
- Camta2 (calmodulin binding transcription activator 2)
- Creb3l4 (cAMP responsive element binding protein 3-like 4)
- Crx (cone-rod homeobox)
- E2f4 (E2F transcription factor 4)
- E4f1 (E4F transcription factor 1)
- Eomes (eomesodermin)
- Etv2 (ETS variant transcription factor 2)
- Fgf2 (fibroblast growth factor 2)
- Fos (Fos proto-oncogene, AP-1 transcription factor subunit)
- Foxf1 (forkhead box F1)
- Foxi1 (forkhead box I1)
- Foxo1 (forkhead box O1)
- Foxo3 (forkhead box O3)
- Gcm1 (glial cells missing transcription factor 1)
- Gdf2 (growth differentiation factor 2)
- Gli1 (GLI family zinc finger 1)
- Gli2 (GLI family zinc finger 2)
- Glis3 (GLIS family zinc finger 3)
- Hand1 (heart and neural crest derivatives expressed 1)
- Hand2 (heart and neural crest derivatives expressed 2)
- Hes1 (hes family bHLH transcription factor 1)
- Hoxb1 (homeo box B1)
- Hoxd13 (homeo box D13)
- Irf4 (interferon regulatory factor 4)
- Klf14 (KLF transcription factor 14)
- Klf2 (KLF transcription factor 2)
- Klf5 (KLF transcription factor 5)
- Kmt2a (lysine methyltransferase 2A)
- Ldb1 (LIM domain binding 1)
- Mafa (MAF bZIP transcription factor A)
- Maml1 (mastermind-like transcriptional coactivator 1)
- Meox1 (mesenchyme homeobox 1)
- Mrtfa (myocardin related transcription factor A)
- Mrtfb (myocardin related transcription factor B)
- Myb (MYB proto-oncogene, transcription factor)
- Nfatc1 (nuclear factor of activated T-cells 1)
- Nfe2l1 (NFE2 like bZIP transcription factor 1)
- Nod2 (nucleotide-binding oligomerization domain containing 2)
- Nodal (nodal growth differentiation factor)
- Nr5a1 (nuclear receptor subfamily 5, group A, member 1)
- Nr5a2 (nuclear receptor subfamily 5, group A, member 2)
- Nrl (neural retina leucine zipper)
- Onecut2 (one cut homeobox 2)
- Pax1 (paired box 1)
- Pou2f3 (POU class 2 homeobox 3)
- Prox1 (prospero homeobox 1)
- Prrx1 (paired related homeobox 1)
- Sall1 (spalt-like transcription factor 1)
- Satb2 (SATB homeobox 2)
- Six1 (SIX homeobox 1)
- Smad4 (SMAD family member 4)
- Sox8 (SRY-box transcription factor 8)
- Spic (Spi-C transcription factor)
- Sting1 (stimulator of interferon response cGAMP interactor 1)
- Tbxt (T-box transcription factor T)
- Tcf7l2 (transcription factor 7 like 2)
- Tead1 (TEA domain transcription factor 1)
- Tead4 (TEA domain transcription factor 4)
- Tfap2b (transcription factor AP-2 beta)
- Wnt3a (Wnt family member 3A)
- Zeb2 (zinc finger E-box binding homeobox 2)
- Zmiz1 (zinc finger, MIZ-type containing 1)

Genes annotated directly: involved in, IBA; IEA; ISO (20):
Abhd14b, Ascl2, Asxl2, Ccnt2, Dhx9, Foxh1, Glis2, Gmeb1, Hoxd4, Kat2a, Kmt2d, Meis2, Nr1i2, Nr1i3, Pou2af1, Sox18, Ss18, Tet3, Usf3, Znf750

Genes annotated directly: acts upstream of or within, ISO | involved in, IBA (19):
Abra Bcl9 Bhlhe23 Crtc2 Dcaf6 Fhl5 Gabpb2 Ldb2 Med12 Med13 Nfatc2ip Paxbp1 Pcbp1 Pknox1 Rxrg Sbno2 Thrap3 Wwtr1 Zfpm1

Genes annotated directly: acts upstream of, ISO (4):
- Pias1 (protein inhibitor of activated STAT, 1)
- Cd200 (Cd200 molecule)
- Il4i1 (interleukin 4 induced 1)
- Tnfsf11 (TNF superfamily member 11)

Genes annotated directly: acts upstream of or within, ISO | involved in, IEA (4):
- Lmo4 (LIM domain only 4)
- Rnf220 (ring finger protein 220)
- Tead3 (TEA domain transcription factor 3)
- Tfap2d (transcription factor AP-2 delta)

Genes annotated directly: involved in, IBA (34):
- AABR07025089.1
- AABR07055527.1
- Ankrd23 (ankyrin repeat domain 23)
- Asxl3 (ASXL transcriptional regulator 3)
- Atoh8 (atonal bHLH transcription factor 8)
- Bhlhe22 (basic helix-loop-helix family, member e22)
- Kansl3 (KAT8 regulatory NSL complex subunit 3)
- LOC134484451 (sex-determining region Y protein-like)
- Mcrs1 (microspherule protein 1)
- Med19 (mediator complex subunit 19)
- Neurod4 (neuronal differentiation 4)
- Nr1d1 (nuclear receptor subfamily 1, group D, member 1)
- Nr1d2 (nuclear receptor subfamily 1, group D, member 2)
- Nr1h5 (nuclear receptor subfamily 1, group H, member 5)
- Olig1 (oligodendrocyte transcription factor 1)
- Olig2 (oligodendrocyte transcription factor 2)
- Olig3 (oligodendrocyte transcription factor 3)
- Pbx4 (PBX homeobox 4)
- Pknox2 (PBX/knotted 1 homeobox 2)
- Pprc1 (PPARG related coactivator 1)
- Ptmal3 (prothymosin alpha like 3)
- Ptms (parathymosin)
- Ptov1 (PTOV1, extended AT-hook containing adaptor protein)
- Relb (RELB proto-oncogene, NF-kB subunit)
- Smarca5 (SNF2 related chromatin remodeling ATPase 5)
- Smarcad1 (SNF2 related chromatin remodeling ATPase with DExD box 1)
- Sox14 (SRY-box transcription factor 14)
- Sox3 (SRY-box transcription factor 3)
- Sox7 (SRY-box transcription factor 7)
- Sry2 (sex-determining region Y protein 2)
- Sry3 (sex-determining region Y protein 3)
- Sry4 (sex-determining region Y protein 4)
- Ss18l1 (SS18L1 subunit of BAF chromatin remodeling complex)
- Ssbp4 (single stranded DNA binding protein 4)

Genes annotated directly: acts upstream of or within, ISO | involved in, IBA; ISO (14):
Rxrb, Ssbp3, Bhlha15, Lmo3, Crtc1, Nfkb1, Yap1, Thrb, Alx1, Calcoco1, Lmo1, Tcf20, Crtc3, Atoh1

Genes annotated directly: involved in, ISS; IEA; ISO (11):
- Dhx36 (DEAH-box helicase 36)
- Gal (galanin and GMAP prepropeptide)
- Galr1 (galanin receptor 1)
- Galr2 (galanin receptor 2)
- Il10 (interleukin 10)
- Mical2 (microtubule associated monooxygenase, calponin and LIM domain containing 2)
- Prkn (parkin RBR E3 ubiquitin protein ligase)
- Tcf21 (transcription factor 21)
- Tfe3 (transcription factor binding to IGHM enhancer 3)
- Usp16 (ubiquitin specific peptidase 16)
- Zc3h12a (zinc finger CCCH type containing 12A)

Genes annotated directly: involved in, ISS; IBA; ISO (6):
Hlf, Hnrnpu, Ikbkb, Npm1, Nr1h3, Ppargc1b

Further genes annotated to more specific terms (42):
- Larp7 (La ribonucleoprotein 7, transcriptional regulator)
- Eapp (E2F-associated phosphoprotein)
- Med30 (mediator complex subunit 30)
- Taf6 (TATA-box binding protein associated factor 6)
- Taf3 (TATA-box binding protein associated factor 3)
- Taf2 (TATA-box binding protein associated factor 2)
- Mepce (methylphosphate capping enzyme)
- Ppp1r10 (protein phosphatase 1, regulatory subunit 10)
- Aff1 (ALF transcription elongation factor 1)
- Map2k1 (mitogen activated protein kinase kinase 1)
- Taf13 (TATA-box binding protein associated factor 13)
- Paxip1 (PAX interacting protein 1)
- Xpa (XPA, DNA damage recognition and repair factor)
- Kat8 (lysine acetyltransferase 8)
- Taf5 (TATA-box binding protein associated factor 5)
- Taf10 (TATA-box binding protein associated factor 10)
- Pwwp2b (PWWP domain containing 2B)
- Ercc6 (ERCC excision repair 6, chromatin remodeling factor)
- Zmynd8 (zinc finger, MYND-type containing 8)
- Pwwp2a (PWWP domain containing 2A)
- Ell2l1 (elongation factor for RNA polymerase II 2 like 1)
- Ccnk (cyclin K)
- Cand1 (cullin-associated and neddylation-dissociated 1)
- Med16 (mediator complex subunit 16)
- Ell (elongation factor for RNA polymerase II)
- Med24 (mediator complex subunit 24)
- Wdr82 (WD repeat domain 82)
- Sub1 (SUB1 regulator of transcription)
- Taf11 (TATA-box binding protein associated factor 11)
- Tbp (TATA box binding protein)
- Taf8 (TATA-box binding protein associated factor 8)
- Znhit1 (zinc finger, HIT-type containing 1)
- Med4 (mediator complex subunit 4)
- Cbx7 (chromobox 7)
- Ercc1 (ERCC excision repair 1, endonuclease non-catalytic subunit)
- Taf4 (TATA-box binding protein associated factor 4)
- Eloc (elongin C)
- Btbd18 (BTB domain containing 18)
- Med18 (mediator complex subunit 18)
- Taf4b (TATA-box binding protein associated factor 4b)
- Ppp1ca (protein phosphatase 1 catalytic subunit alpha)
- Rbm15 (RNA binding motif protein 15)
